Organism: Homo sapiens
Source: Enrichr library DepMap CRISPR GeneDependency CellLines 2023
Set type: genes whose CRISPR knockout reduces the fitness of a cancer cell line
Resource: https://depmap.org/

Genes (396):
MBTD1 ITGAV UBE2G2 MAF STARD7 FAM53A CDK6 DDA1 HJV ABRAXAS1 CACYBP INTS10 ROPN1 HNRNPUL2 SUCLG1 CHKA TADA2A POLR1D ZNF593 CARM1 COG7 HSPA14 SEPSECS F11R VKORC1L1
NSMCE1 NCKAP1 RNF103 GPR179 VTI1B RSPH9 OST4 BRMS1 PARL TUBG2 COQ2 SYNPO2L HSBP1 OR4D10 SUZ12 FAM229A VOPP1 ESRRA PAX8 MBTPS2 PEX1 P3H4 MPHOSPH6 EXOC8 GOLGA8N
KAT7 FASN PARS2 C18ORF21 GET1 C1QBP TIMMDC1 RNASEH2C BAP1 MDM2 SPRING1 CITED2 PTTG1 ARF1 GJA5 SINHCAF ABL1 CXCL12 TIAL1 VCPIP1 ANKFY1 KLF6 REM1 FBN3 MZT2A
VMA21 ARF6 SAXO6 SLC4A1AP OR7G2 ZNF511 JUN C17orf75 TAF1D WWTR1 ARHGAP11A MIB1 RBSN SSBP3 E2F1 UBE2S HK2 NME2 OR4C46 KIFBP FGFR1 EPOP MED10 SAMD4A WDR44
MT1HL1 RABL2A VPS4B HNRNPA2B1 HEXIM1 SELENOH ZNF236 SEPHS1 SLC25A28 THOC6 POLE3 SLC25A39 ACD EIF4EBP1 MRPS27 ACACA INPP5E RHOF STOML2 GJA9 CENPX TMCO6 MRPS26 QRICH1 CSH2
CFDP1 RCC1L STAMBP KATNB1 SLC25A5 ZFC3H1 NCOA4 STRN4 ATP23 FERMT2 ATP5PF VPS8 METTL1 H3-3B NDUFV1 PC MMP17 ANKRD49 TOR2A SCNM1 ARHGAP1 UNC50 VPS45 CCDC6 ECHDC2
BRAP GET4 PGLS PDCD5 HAPLN2 POLR1G ANXA8L1 TUBB4B KRTAP10-1 NAAA H1-2 TACC3 VPS54 TGFBRAP1 ICE2 PIM1 FFAR2 SMAD7 COIL COA7 GOLGA6D SREBF2 BTAF1 SAMD12 DPH6
TCERG1 HSF1 RELA EIF2AK4 ATP6V0E1 RGR RHBDF1 LLPH ENDOG ARPP19 DDX19A BLTP2 FAF2 NUP35 TRIP13 UBAP2L NUTM2A KDSR LRRC37A2 KIAA1143 CYB5B KMT2D MYH3 LARP6 NDE1
NONO SREBF1 CEPT1 CIMIP2A TLN1 PCNX3 OR1E2 DROSHA EIF5B NAF1 SPINT1 GOLGA6B SLC5A2 PMVK SERP1 ATP5ME ZFP36L1 EEFSEC VCL ZFP69 DPM3 PPM1D SSR2 SKIC2 EMC4
HAPSTR1 JMJD6 AMY2A LAGE3 HNRNPA1 VEZT BEND3 DERL2 CBLC COX11 SETD2 ZNF322 AIFM1 ZNF417 SLC2A1 TUBB2B MARCHF5 RICTOR DLG5 EFR3A WDR83OS CEND1 DYNC1LI2 ALG5 TNPO1
OR4D2 MED19 B4GALT5 COG2 HSPA13 JPH1 RBM10 C5orf15 METTL17 PDS5A CERS2 MYCBP CACNB3 RDM1 APH1A CDC25B MRPL16 OR1D5 PABIR1 GPI MTRF1L DMRTB1 ADH5 GCN1 MRPL17
RNASEH2A PRDM10 SHC1 KRAS RHPN1 PDZK1IP1 KIF14 CDH2 KRT33A ALG12 ARMC5 MICOS10 SPTSSA OXSM MSL1 ITGB5 RPUSD4 NCOA6 YWHAG SOWAHC FUT5 PARD6B KIF2C SERPINF1 TMEM50B
RASGRP2 DSCC1 LENG1 PTBP1 LRRC37A3 RGP1 SLC15A3 CTXN1 PTK2 FTCD SNAP29 JAG1 TSC22D2 SUPT3H EP300 SCAND1 MARK2 RB1CC1 KIF18B TADA1 PTOV1 ZNF687 BRD1 UCHL5 ZNHIT1
ATXN10 SFT2D2 RC3H1 SPICE1 BCL9 GLTP KRT31 TUSC2 AHNAK ACHE PI4KB XAGE3 TBC1D28 MMGT1 SEMA3F SLC20A1 COX6B1 RPRD1B DLST KNTC1 DRAP1 VPS52 PRKRIP1 C17orf58 AKR1B15
BNIP3 RSAD1 TKT TAOK2 GATAD2A INS UBE4B KLF16 RAB5C RERG WAC GRIN3A NGLY1 SAMD4B GPX2 MYB FRAT2 MRPL58 CROCC BRAT1 TRAF4 RAB6A RPP25L NFKBIB DOCK7
UQCC1 POLE4 PRODH2 LTB4R2 FKBP1A PRPF39 AKIRIN1 HNF1B CTNND1 NCLN CLCC1 PARD3 CPM BRIP1 EMC1 VEZF1 TXNRD1 GRK6 ZZZ3 GJD3 RAD51B

Gene list: UOK101
